Organism: Saccharomyces cerevisiae S288C
Source: Saccharomyces Genome Database phenotype annotations

Genes whose perturbation gives this phenotype (1):
- ARV1 (sterol homeostasis protein ARV1): null, classical genetics, levels of IPC-D ~20% that of wt PMID:18287539

Phenotype: chemical compound accumulation: decreased (Ins-1-P-Cer-D)
Parent terms: is a chemical compound accumulation: decreased
